MTR (Homo sapiens): relations recorded in curated interaction databases

MTR interacts with AFG2B (IntAct/BioGRID) [PMID 28514442, 33961781]; AKAP13 (IntAct/BioGRID) [PMID 26186194, 28514442, 33961781]; ALDH3B1 (BioGRID) [PMID 33961781]; ANAPC2 (BioGRID) [PMID 34079125]; ANKRD13A (BioGRID) [PMID 33961781]; ARL4D (BioGRID) [PMID 33961781]; ARPC1A (BioGRID) [PMID 22863883]; ARPC2 (BioGRID) [PMID 22863883]; ATG16L1 (BioGRID) [PMID 37689310]; B9D1 (IntAct/BioGRID) [PMID 26638075]; B9D2 (IntAct/BioGRID) [PMID 26638075]; BCAR1 (BioGRID) [PMID 33001583]; BRD1 (BioGRID) [PMID 31753913]; BTRC (BioGRID) [PMID 25900982]; C6orf141 (BioGRID) [PMID 33961781]; CALU (BioGRID) [PMID 22863883]; CCNF (BioGRID) [PMID 36114006]; CDK18 (IntAct/BioGRID) [PMID 23602568]; CDKN2A (IntAct/BioGRID) [PMID 17955473]; CEP19 (IntAct/BioGRID) [PMID 26638075]; CLEC16A (BioGRID) [PMID 36538041]; CUL3 (BioGRID) [PMID 35563538]; DCAF11 (BioGRID) [PMID 37689310]; DET1 (BioGRID) [PMID 37689310]; DHFR (BioGRID) [PMID 33961781].
MTR interacts with DHFR2 (BioGRID) [PMID 34079125]; DHX16 (BioGRID) [PMID 22939629]; DNAJB2 (BioGRID) [PMID 33957083]; DNAJC7 (BioGRID) [PMID 33957083]; DOCK5 (IntAct/BioGRID) [PMID 28514442, 33961781]; DPP9 (BioGRID) [PMID 22863883]; DYNLL1 (HPRD) [PMID 14760703]; EEF1AKMT3 (BioGRID) [PMID 33961781]; EGLN3 (BioGRID) [PMID 26972000]; ELAVL1 (BioGRID) [PMID 19322201]; EMILIN1 (BioGRID) [PMID 33961781]; F12 (BioGRID) [PMID 33961781]; GNB2 (BioGRID) [PMID 37689310]; GRK6 (IntAct/BioGRID) [PMID 32707033]; HAX1 (BioGRID) [PMID 32877691]; HNF4A (BIND) [PMID 14988562]; HSPA8 (IntAct/BioGRID) [PMID 29568061]; ILF2 (BioGRID) [PMID 22939629]; INF2 (BioGRID) [PMID 33961781]; INSYN2A (IntAct/BioGRID) [PMID 28514442, 33961781]; IQCF1 (IntAct/BioGRID) [PMID 28514442]; IRAK1 (IntAct/BioGRID) [PMID 32707033]; JAK3 (IntAct/BioGRID) [PMID 32707033]; KLHL14 (BioGRID) [PMID 33961781]; KRAS (IntAct) [PMID 30194290].
MTR interacts with KTI12 (BioGRID) [PMID 33417976]; LAMTOR1 (BioGRID) [PMID 34079125]; LGI1 (BioGRID) [PMID 33961781]; LIMK1 (IntAct/BioGRID) [PMID 32707033]; LINC01587 (BioGRID) [PMID 28514442, 33961781]; LMBR1L (BioGRID) [PMID 31073040]; LPCAT1 (IntAct/BioGRID) [PMID 28514442]; LRRC27 (BioGRID) [PMID 33961781]; LSM4 (BioGRID) [PMID 22939629]; MAP2K7 (IntAct/BioGRID) [PMID 32707033]; MAP4K1 (BioGRID) [PMID 32640226]; MMACHC (IntAct) [PMID 23825108]; MOV10 (BioGRID) [PMID 22658674]; MTRR (IntAct/DIP/BioGRID) [PMID 16769880, 17477549]; NAPG (BioGRID) [PMID 22939629]; NEK4 (IntAct/BioGRID) [PMID 32707033]; NEK8 (IntAct/BioGRID) [PMID 26638075, 32707033]; NFYC (IntAct/BioGRID) [PMID 35140242]; NPAS1 (BioGRID) [PMID 33961781]; NPRL3 (BioGRID) [PMID 33961781]; NRAS (IntAct/BioGRID) [PMID 30194290]; NRBP2 (IntAct/BioGRID) [PMID 32707033]; NSUN5P1 (BioGRID) [PMID 33961781]; NTRK1 (BioGRID) [PMID 25921289]; NXF1 (BioGRID) [PMID 22658674].
MTR interacts with PFN1 (BioGRID) [PMID 34079125]; PHB1 (BioGRID) [PMID 27025967]; PLEC (IntAct/BioGRID) [PMID 30021884]; PLEKHG7 (BioGRID) [PMID 33961781]; PRPS2 (BioGRID) [PMID 33961781]; PSKH2 (IntAct/BioGRID) [PMID 32707033]; RAD51B (BioGRID) [PMID 33961781]; RAF1 (IntAct/BioGRID) [PMID 32707033]; RCCD1 (BioGRID) [PMID 33961781]; RHOH (BioGRID) [PMID 31871319]; RIPK4 (BioGRID) [PMID 26972000]; RNF43 (BioGRID) [PMID 35676246]; SHARPIN (BioGRID) [PMID 28775156]; SLC16A11 (IntAct) [PMID 28666119]; SMAD4 (BioGRID) [PMID 31932471]; SOHLH1 (BioGRID) [PMID 33961781]; SOX12 (BioGRID) [PMID 33961781]; SRMS (IntAct/BioGRID) [PMID 32707033]; STAU1 (BioGRID) [PMID 30948266]; TDRD3 (BioGRID) [PMID 29395067]; TFDP3 (BioGRID) [PMID 33961781]; TGFBR2 (BioGRID) [PMID 28443643]; THG1L (BioGRID) [PMID 22863883]; TPD52L2 (BioGRID) [PMID 22863883]; TRIM66 (BioGRID) [PMID 31753913].
MTR interacts with TRIM67 (BioGRID) [PMID 36215168]; TSC22D1 (IntAct/BioGRID) [PMID 17353931]; TSSK6 (IntAct/BioGRID) [PMID 32707033]; UBC (BioGRID) [PMID 16196087]; UBXN6 (BioGRID) [PMID 33961781]; ULK4 (IntAct/BioGRID) [PMID 32707033]; VIRMA (BioGRID) [PMID 29507755]; VWA2 (BioGRID) [PMID 33961781]; WDTC1 (BioGRID) [PMID 37689310]; XRCC3 (IntAct/BioGRID) [PMID 26496610].